abnormal fertility/fecundity
Mus musculus, Mouse Genome Informatics, Mammalian Phenotype annotations of single-gene genotypes

anomaly in the reproductive capability of an organism or population to produce live offspring

Identifier: MP:0002161
Synonyms: abnormal fecundity; reproductive system: fertility/fecundity anomalies
Parent terms: is a abnormal reproductive system physiology
Child terms with annotated genes: reduced fertility (893); infertility (1242); abnormal litter size (419); delayed fertility (22); early reproductive senescence (36); enhanced fertility (22); delayed reproductive senescence (1)
Further genes annotated only to more specific terms: 1847

Genes whose perturbation gives this phenotype (78):
- Adcy3 (adenylate cyclase 3): Adcy3<tm1Drs>/Adcy3<tm1Drs> PMID:11055432
- Adra2b (adrenergic receptor, alpha 2b): Adra2b<tm1Gsb>/Adra2b<tm1Gsb> PMID:10647009
- Ap3d1 (adaptor-related protein complex 3, delta 1 subunit): Ap3d1<mh>/Ap3d1<mh> PMID:4448900
- Apc2 (APC regulator of WNT signaling pathway 2): Apc2<tm1Mno>/Apc2<tm1Mno> PMID:22573669
- Arhgdia (Rho GDP dissociation inhibitor alpha): Arhgdia<tm1Ytk>/Arhgdia<tm1Ytk> PMID:10498891
- Arid5b (AT-rich interaction domain 5B): Arid5b<tm1Pjh>/Arid5b<tm1Pjh> PMID:11483573
- Bmp4 (bone morphogenetic protein 4): Bmp4<tm1Blh>/Bmp4<+> PMID:17275231
- Ccne2 (cyclin E2): Ccne2<tm1Boa>/Ccne2<tm1Boa> PMID:12970191
- Cdk2 (cyclin dependent kinase 2): Cdk2<tm1Sgo>/Cdk2<tm1Sgo> PMID:12923533
- Cdk4 (cyclin dependent kinase 4): Cdk4<tm1Kiyo>/Cdk4<tm1Kiyo> PMID:10490638
- Cdkn1c (cyclin dependent kinase inhibitor 1C): Cdkn1c<tm1Kat>/Cdkn1c<tm1Kat> PMID:10731669
- Cdo1 (cysteine dioxygenase 1, cytosolic): Cdo1<tm1.1Mhst>/Cdo1<tm1.1Mhst> PMID:21693692
- Cenpb (centromere protein B): Cenpb<tm1Khac>/Cenpb<tm1Khac> PMID:10645947
- Chst14 (carbohydrate sulfotransferase 14): Chst14<tm1.1Msch>/Chst14<tm1.1Msch> PMID:23360803
- Chst8 (carbohydrate sulfotransferase 8): Chst8<tm1.1Jub>/Chst8<tm1.1Jub> PMID:18431515
- Cln3 (CLN3 lysosomal/endosomal transmembrane protein, battenin): Cln3<tm1Mkat>/Cln3<tm1Mkat> PMID:10440905
- Col17a1 (collagen, type XVII, alpha 1): Col17a1<tm1Shzu>/Col17a1<tm1Shzu> PMID:17322897
- Col1a1 (collagen, type I, alpha 1): Col1a1<M1Jrt>/Col1a1<+> PMID:24443344
- Comt (catechol-O-methyltransferase): Comt<tm1Kara>/Comt<tm1Kara> PMID:18469803
- Cpeb1 (cytoplasmic polyadenylation element binding protein 1): Cpeb1<tm1Rcht>/Cpeb1<tm1Rcht> PMID:11702780
- Csf2 (colony stimulating factor 2 (granulocyte-macrophage)): Csf2<tm1Ard>/Csf2<tm1Ard> PMID:9915988
- Dkc1 (dyskeratosis congenita 1, dyskerin): Dkc1<tm2Pjma>/Y PMID:19391112
- Ebf2 (early B cell factor 2): Ebf2<tm1Ggc>/Ebf2<tm1Ggc> PMID:12466206
- Egfr (epidermal growth factor receptor): Egfr<wa2>/Egfr<Wa5> PMID:15366372
- Elavl4 (ELAV like RNA binding protein 4): Elavl4<tm1Okn>/Elavl4<tm1Okn> PMID:15764704
- Elovl4 (ELOVL fatty acid elongase 4): Elovl4<tm1Sie>/Elovl4<+> PMID:16877435
- En1 (engrailed 1): En1<tm4(en)Alj>/En1<tm4(en)Alj> PMID:9778510
- F2r (coagulation factor II thrombin receptor): F2r<tm1Pago>/F2r<tm1Pago> PMID:8972001
- Fancc (Fanconi anemia, complementation group C): Fancc<tm1Mab>/Fancc<tm1Mab> PMID:8630504
- Fk (fleck): Fk/Fk<+> PMID:5749972
- Gnptab (N-acetylglucosamine-1-phosphate transferase, alpha and beta subunits): Gnptab<nym>/Gnptab<nym> PMID:25107912
- Gria3 (glutamate receptor, ionotropic, AMPA3 (alpha 3)): Gria3<tm1Zpj>/Y PMID:12848940
- Grid2 (glutamate receptor, ionotropic, delta 2): Grid2<ts3>/Grid2<ts3> PMID:25250835
- Grm1 (glutamate receptor, metabotropic 1): Grm1<wobl>/Grm1<wobl>
- Hexb (hexosaminidase B): Hexb<tm1Grv>/Hexb<tm1Grv> PMID:12617783
- Ikbkg (inhibitor of kappaB kinase gamma): Ikbkg<tm1.1Dwat>/Ikbkg<+> PMID:23871670
- Il11ra1 (interleukin 11 receptor subunit alpha 1): Il11ra1<tm2Gos>/Il11ra1<tm2Gos> PMID:9679067
- Irs4 (insulin receptor substrate 4): Irs4<tm1Lhd>/Irs4<tm1Lhd> PMID:10644546; Irs4<tm1Lhd>/Y PMID:10644546
- jg (jagged tail): jg/jg
- Kiss1r (KISS1 receptor): Kiss1r<tm1Gstn>/Kiss1r<tm1Gstn> PMID:14652023
- Klhl20 (kelch-like 20): Klhl20<Tg(Tyr)2372E-3a3Ove>/Klhl20<Tg(Tyr)2372E-3a3Ove>
- Lats1 (large tumor suppressor): Lats1<tm1Tx>/Lats1<tm1Tx> PMID:9988269
- Lhx3 (LIM homeobox protein 3): Lhx3<tm1.1Sjr>/Lhx3<tm1.1Sjr> PMID:21149718
- Lmx1a (LIM homeobox transcription factor 1 alpha): Lmx1a<dr-10J>/Lmx1a<dr-10J>; Lmx1a<dr-11J>/Lmx1a<dr-11J>
- Marcksl1 (MARCKS-like 1): Marcksl1<tm1Stl>/Marcksl1<tm1Stl> PMID:8700893
- Mcph1 (microcephaly, primary autosomal recessive 1): Mcph1<tm1a(EUCOMM)Wtsi>/Mcph1<tm1a(EUCOMM)Wtsi> PMID:24652767
- Mitf (melanogenesis associated transcription factor): Mitf<mi-ce>/Mitf<mi-ce> PMID:8776879
- Msi2 (musashi RNA-binding protein 2): Msi2<Gt(E035H03)Wrst>/Msi2<Gt(E035H03)Wrst> PMID:21613258
- Nos3 (nitric oxide synthase 3, endothelial cell): Nos3<tm1Weo>/Nos3<tm1Weo> PMID:10785232
- Nrip1 (nuclear receptor interacting protein 1): Nrip1<tm1Mpk>/Nrip1<tm1Mpk> PMID:11100122
- Nsun2 (NOL1/NOP2/Sun domain family member 2): Nsun2<tm1a(EUCOMM)Wtsi>/Nsun2<tm1a(EUCOMM)Wtsi> PMID:24652767
- Oca2 (oculocutaneous albinism II): Oca2<p-bs>/Oca2<p-bs>
- pn (pugnose): pn/pn
- Ptgs2 (prostaglandin-endoperoxide synthase 2): Ptgs2<tm2.1(Ptgs1)Fun>/Ptgs2<tm2.1(Ptgs1)Fun> PMID:17110378
- Rad50 (RAD50 double strand break repair protein): Rad50<tm4.1Jpt>/Rad50<+> PMID:24532689
- Rhox13 (reproductive homeobox 13): Rhox13<tm1.2Chge>/Y PMID:27486269
- Rora (RAR-related orphan receptor alpha): Rora<sg>/Rora<sg> PMID:8352721
- Safb (scaffold attachment factor B): Safb<tm1So>/Safb<tm1So> PMID:15798188
- Slc9a1 (solute carrier family 9 (sodium/hydrogen exchanger), member 1): Slc9a1<tm1Smb>/Slc9a1<tm1Smb> PMID:10199808
- Slc9a2 (solute carrier family 9 (sodium/hydrogen exchanger), member 2): Slc9a2<tm1Ges>/Slc9a2<tm1Ges> PMID:9502765
- Smad3 (SMAD family member 3): Smad3<tm1Par>/Smad3<tm1Par> PMID:9753318
- Smarcad1 (SNF2 related chromatin remodeling ATPase with DExD box 1): Smarcad1<tm1Gos>/Smarcad1<tm1Gos> PMID:10415348
- Sms (spermine synthase): Sms<tm1a(EUCOMM)Wtsi>/Y PMID:24652767
- Socs2 (suppressor of cytokine signaling 2): Socs2<hg>/Socs2<hg> PMID:6530139
- Sox8 (SRY (sex determining region Y)-box 8): Sox8<tm1Mkob>/Sox8<tm1Mkob> PMID:18342849
- Spo11 (SPO11 initiator of meiotic double stranded breaks): Spo11<tm1Rdco>/Spo11<tm1Rdco> PMID:11106738
- Spta1 (spectrin alpha, erythrocytic 1): Spta1<ihj>/Spta1<+>
- Sycp2 (synaptonemal complex protein 2): Sycp2<tm1Jw>/Sycp2<tm1Jw> PMID:16717126
- Syt7 (synaptotagmin VII): Syt7<tm1Nan>/Syt7<tm1Nan> PMID:12925704
- Tgfbr3 (transforming growth factor, beta receptor III): Tgfbr3<tm1Stv>/Tgfbr3<tm1Stv> PMID:12773577
- twit: twit/twit
- Tyro3 (TYRO3 protein tyrosine kinase 3): sky/sky
- Ubr2 (ubiquitin protein ligase E3 component n-recognin 2): Ubr2<tm1Ytkw>/Ubr2<tm1Ytkw> PMID:14585983
- Usp42 (ubiquitin specific peptidase 42): Usp42<tm2a(EUCOMM)Wtsi>/Usp42<tm2a(EUCOMM)Wtsi> PMID:24652767
- Vdr (vitamin D (1,25-dihydroxyvitamin D3) receptor): Vdr<tm1Ska>/Vdr<tm1Ska> PMID:9241280
- Zbed3 (zinc finger, BED type containing 3): Zbed3<tm1.1Lil>/Zbed3<tm1.1Lil> PMID:28992324
- Zfhx3 (zinc finger homeobox 3): Zfhx3<tm1.2Jtd>/Zfhx3<+> PMID:22644989
- Zfx (zinc finger protein X-linked): Zfx<tm1Dcp>/Zfx<tm1Dcp> PMID:9187153
